Organism: Macaca mulatta
Source: Gene Ontology annotations
Aspect: biological process
Evidence codes: IEA electronic annotation

Genes annotated directly (2):
- BCL10 (BCL10 immune signaling adaptor): involved in, IEA
- CD74 (CD74 molecule): involved in, IEA

GO term: negative regulation of mature B cell apoptotic process
Any process that stops, prevents, or reduces the frequency, rate, or extent of mature B cell apoptotic process.
Identifier: GO:0002906
Synonyms: down regulation of mature B cell apoptosis; down-regulation of mature B cell apoptosis; downregulation of mature B cell apoptosis
Parent terms: is a negative regulation of B cell apoptotic process; is a regulation of mature B cell apoptotic process
Regulates: negatively regulates mature B cell apoptotic process
